Organism: Homo sapiens
Source: miEAA, NPInter precursor

microRNAs (1):
hsa-mir-6807

microRNA set: NONHSAG033192
